GO term: N-acetylglucosamine deacetylase activity
Species: Sus scrofa
Database: Gene Ontology annotations
Description: Catalysis of the reaction: N-acetyl-D-glucosamine + H2O = D-glucosamine + acetate.
Identifier: GO:0050119
Parent terms: is a hydrolase activity, acting on carbon-nitrogen (but not peptide) bonds, in linear amides; is a deacetylase activity
Aspect: molecular function
Evidence codes: IEA electronic annotation

Genes annotated directly (2):
- NDST4 (N-deacetylase and N-sulfotransferase 4): enables, IEA
- NDST2 (N-deacetylase and N-sulfotransferase 2): enables, IEA
